Organism: Homo sapiens
Source: Human Protein Atlas

Genes (504):
CYP2A13, CPZ, XDH, NAGLU, B3GNT6, CHST13, CTRL, PLA2G5, NSUN2, SPACA5B, FKBP2, TRABD2B, NAPSA, POFUT4, CHSY1, DHRS7C, ADAMTSL1, PM20D1, CTSB, PLA2G3, CES4A, CTRC, ENPP1, GXYLT1, CP,
LIPH, CEL, ST3GAL4, CYP2A7, DNASE1L2, TMPRSS13, PRSS16, DNASE1L1, RNASE4, GZMB, PPIA, PON2, B4GALNT1, GLT6D1, ENTPD6, PDIA6, CEMIP, DNASE1, B3GNT8, CTSO, PDF, MMP25, DHRS13, KLK11, ACHE,
PTPRJ, GLB1, CRELD2, AKR1B10, P4HA3, LIPM, PRSS33, AFG1L, TPO, MGAT4A, METTL24, ENPP7, GARS1, ADAMTS16, ADAMTS18, LYZL2, CYP2C18, MMP13, EOGT, UXS1, MMEL1, FKBP10, XYLT2, CTRB1, ST6GALNAC5,
CHPF2, LYG1, CMPK1, LOXL4, B3GLCT, TPST2, TRABD2A, CES5A, ART3, CHST1, RNASE1, PLA2G2E, VASH2, CHI3L2, LYZL1, RNASE8, ADAMDEC1, ENDOG, CASP7, EDEM3, DAO, CPVL, ARSK, ENPP3, LOXL1,
ENTPD5, ARSJ, LIPK, LCAT, HS3ST1, P3H1, CELA1, RNASE2, RNLS, MMP16, PAPPA2, ENPP6, ADAM28, AMY1C, PLA1A, ST6GALNAC6, DNASE2B, DBH, MMP21, HEXB, ALPP, PCSK6, FKBP9, LOXL3, CPA1,
GZMH, VNN1, PXDNL, POFUT2, ACE, QSOX1, PRSS2, B4GALT1, PTPRC, RNPEP, MMP26, PGA5, ADAM10, PLOD1, PNLIP, CYP2B6, CES1, ADAMTS2, CHST6, CTSL, MEP1B, P4HA2, GLA, MAN2B2, FUT6,
PIGK, ST8SIA2, IDS, LIPN, ADAMTS12, PLA2G10, PCSK5, ADAM8, LIPG, CORIN, SIAE, GZMA, ADAMTS14, GPX3, PON1, BST1, GLB1L2, RNASE6, A4GNT, COASY, GM2A, PRSS23, NAGS, KLK1, FICD,
FOLH1, PNLIPRP3, METTL9, ACACB, GALNT1, ACP6, CPXM1, KLK15, GBA1, NOTUM, ALPI, UGGT1, LPL, TMPRSS11D, ADAMTS15, B4GAT1, MEST, CTSF, PCYOX1L, USP3, MMP7, PCSK2, MMP17, ADAMTS3, FOXRED2,
CYP2W1, RDH13, PAPPA, PLOD2, CYP2F1, MMP8, AOC1, LIPF, CRELD1, ALPL, PRDX4, FKBP14, HYAL1, HSPA5, TPSAB1, UGT2B4, AMY1B, POGLUT3, MMP20, TPSB2, DSE, PTEN, PRCP, ASAH2, PLOD3,
PLBD2, KLK5, PGA3, NAAA, PPT2, PLA2G2A, ARSI, ST6GAL1, PCSK9, PLA2G2D, HGFAC, AOAH, PRTN3, TOR1A, TMPRSS2, ENPP5, ACP3, PLA2G12A, MANEAL, PXDN, VASH1, KLK4, LARGE2, B3GALT5, FAM20C,
CTSA, SMPD1, MMP9, MINPP1, BACE2, CPA2, SELENON, ARSB, XYLT1, AMY2A, ST3GAL1, CTSD, FUCA2, SPACA5, ASAH1, UGT2B28, CYP2C19, HYAL3, LIPC, DPEP1, ARSF, ST8SIA4, ADAMTS4, PRSS21, IDUA,
TDP2, GALC, HABP2, DNASE1L3, LIPI, CTSC, PRSS3, KLK3, PRSS57, PLA2G1B, TPSD1, SMPDL3A, NUDT9, CNDP1, LYZ, ADAMTS6, ADPGK, H6PD, PXYLP1, HTRA1, PRSS55, ADAMTS7, FKBP7, KLK14, P3H2,
HTRA3, CPQ, MSRB3, CKMT1B, PGAM5, ASTL, PRSS36, CTSS, CELA2B, PTPRZ1, RNASE7, GALNT2, GFOD2, MMP1, BCHE, HSD11B1L, CELA3B, SULF1, GPX7, ARSA, P4HA1, P3H3, TPP1, NT5E, QPCT,
MMP28, LIPA, RDH11, PGC, PRSS53, HSP90B1, MAN2B1, DPP7, DHRS11, ACP7, CTSK, ART4, PLAT, CELA3A, P4HB, MPO, PAM, MMP12, ENPP2, ADAMTS5, CKMT1A, CPA4, KLK9, GALNT10, KLK8,
CHIT1, FKRP, PLBD1, PLA2G15, B3GNT9, ST3GAL2, CPO, UGGT2, TMPRSS11E, TXNDC5, FPGS, SGSH, MMP10, CPE, POGLUT2, ELANE, CTRB2, TREH, LYZL6, CYP17A1, PRSS22, COLGALT1, GLT1D1, RNASE3, CHST9,
TMPRSS4, LNX1, GPLD1, PRSS50, ALDH9A1, NME3, UGT1A10, GBGT1, B3GAT1, CYP2J2, ST3GAL3, SULF2, KLK7, PRSS8, PRSS12, MSRB2, OVCH1, COLGALT2, BTD, CTSV, LNPEP, KLK10, DHRS4L2, ADAMTS1, PDIA2,
LYG2, KLK6, EXT2, B4GALT4, LGMN, AMY2B, PCSK1, CES3, CTBS, KLK2, TXNDC12, DHRSX, ATAT1, ENDOU, PPT1, GZMK, PTGS2, GLB1L, CA6, CPA5, TMX3, KLK13, SUMF1, THSD4, HEXA,
CPA6, CMA1, CTSE, MGAT5, ADAMTS17, GUSB, PLA2G7, ADAM9, QSOX2, CPN1, XPNPEP2, GGT1, PRSS1, CELA2A, LPO, SOD3, B3GNT3, CTSW, CTSZ, TGM2, PRSS48, CTSH, ADAMTS10, GALNS, DCD,
POFUT1, GPX6, GANAB, ADA2, B3GALNT2, ARSG, CPA3, GPX5, GNS, PCYOX1, REN, PTGS1, AMBP, EXTL2, ST8SIA6, GGH, ADAMTS20, ALPG, LOX, HS6ST2, PRSS27, ACR, RNASEH1, AADACL2, NAGA,
MMP11, FUCA1, POMGNT2, MMP2, PPIC, PPIB, CPB1, AGA, CTSG, ACP5, PRSS38, PGA4, PDIA4, FURIN, KLK12, ART5, CYP2C9, AMY1A, KARS1, PON3, PRSS58, SCPEP1, CES2, CHST8, TPST1,
MMP27, PDIA5, HTRA4, ADAMTS8

Gene class: Enzyme
